Transcription factor: ZNF280D (zinc finger protein 280D)
Species: Homo sapiens
Database: DoRothEA, low-confidence levels D and E
Confidence scale: A (highest, curated) to E (lowest, predicted from motifs or co-expression)

Confidence E, positive mode of regulation (649):
MYO9A, NMT2, APH1B, CWF19L2, ZFYVE16, AP1S2, SENP7, VPS50, ZDHHC21, ZNF397, TET1, IRF2BP2, CEP57L1, SCLT1, CAPS2, EEA1, ZKSCAN7, MLH1, CAPN7, FAM8A1, C18orf54, SLC35B3, C11orf65, FAM185A, LYRM7,
ERBIN, ZNF22, TCF12, CCDC30, C5, FNTA, URI1, TERF1, CCPG1, OSGEPL1, ZMAT1, ATXN7L1, VPS54, IFT38, RABGAP1L, C2CD5, OPHN1, XPA, AGL, MAP3K7, GEMIN8, KPNA5, SENP6, RYK, MTAP,
SHPRH, DUSP19, EXD2, MSH4, MDFIC, PSIP1, KIAA1328, SP4, THAP6, NEK7, POT1, LANCL1, BCLAF3, BMPR1A, ARHGAP19, COA1, ALMS1, FAM111A, FAM13C, SYNJ2BP, GLS, CEP43, AKAP11, DET1, METAP1D,
CRYZL1, NFIB, KIFAP3, ZNF512, RBM26, KMT5B, RAB28, RNF180, STXBP4, CCDC121, SPIN2B, GPRASP3, KBTBD3, HELQ, ZNF780A, GPATCH1, PWWP2A, IGIP, FSD1L, THYN1, EIF4A2, MON2, GOPC, GPR135, TXNDC16,
ZNF471, BMI1, GLCCI1, NEK1, ZNF618, ZDHHC15, TMX3, RAB11FIP2, ANKRD26, DDX17, ABI2, CFAP54, ARID4A, EFCAB6, ZNF510, QTMAN, ZBTB10, MEOX2, TRMT10B, THUMPD1, DNAJC13, KAT6B, PCMTD2, ALG6, ORC5,
RAPGEF6, AP4S1, CEP192, PMS1, INVS, ABRAXAS1, CEP44, RNPC3, SMIM8, FXR1, CCDC66, CAPRIN2, GPRASP2, GTPBP10, IFT74, METTL4, FMR1, PREPL, SPICE1, TLK1, DPY19L4, U2SURP, ZBTB38, ZNF546, ZNF780B,
POLI, STAM2, FIGN, MINDY2, NKAP, GABPB2, SMARCE1, GABPA, TDRD3, KANSL1L, GIN1, PARP11, BRD10, CNTLN, RPRD1A, MATR3, MPHOSPH8, FAM133B, MCPH1, MEIS2, CEP85L, MEF2C, DMTF1, PCMTD1, SNX13,
MALRD1, TRPM7, ZNF451, LRRC49, PHOSPHO2, PLSCR4, ZCWPW2, DDX60, RFXAP, FBXL2, KDM4C, TCF4, RBM12B, HACE1, ZNF322, ZNF236, TTBK2, TRIP11, STX7, CSNK1G3, PRIMPOL, ABHD3, ZNF630, FAM149B1, RNF146,
AP3M2, TBCK, MRPS14, LYPLAL1, MBNL1, ZFP90, RALGAPA1, KIDINS220, THAP9, TTLL7, FRA10AC1, INTS3, BICRAL, CEP120, DCUN1D4, TIA1, PRDM5, MORC3, RIGI, IFTAP, WDPCP, APLF, AEBP2, ZNF788P, ATP8A1,
YIPF4, ARHGAP12, PARP16, NPHP3, ETFRF1, N4BP2L2, DNAJC19, TP53BP1, RBL1, TRAPPC11, ZNF624, KRABD4, SEMA4F, RCOR3, PHIP, ZNF527, KCTD7, MLH3, ZBED8, ODR4, POLR2M, ZNHIT6, NACC1, MICU3, GNPDA2,
ZNF445, TOGARAM1, PCNX4, CENPC, VAMP4, EXOC6B, CRMP1, NR3C1, DORIP1, ORC3, CLASP2, MLLT10, VEZT, ERI2, COX11, VPS41, GKAP1, RCHY1, ARHGAP21, GARNL3, RFTN2, KRIT1, JAM2, WDR70, NEK9,
GSTA4, ZNF44, MLLT3, NRIP2, TMEM260, HERC4, ZFP82, MARCHF7, ZNF674, LATS1, TBL1XR1, ZNF569, CEP135, ZBTB41, CASD1, EFCAB7, NBAS, TBC1D8B, CRBN, PCDHGA6, ULK2, PUM2, GLT8D2, DCP1B, SMAD4,
CLCC1, ANAPC4, SNRNP48, ARMCX2, SPG11, PTCD2, KATNAL1, GPRASP1, CCDC7, HECTD2, FKBP7, UNK, KLF12, CARF, ESR1, DTWD1, DDX60L, ZC2HC1A, SMAD5, BTBD8, LRP6, IFT80, MTX3, NVL, EIF2D,
ZFP28, DYNC2LI1, CEP63, CEP162, ATAD2B, EHBP1, SETDB2, TCF7L2, PPP4C, ARB2A, ANKRA2, KIF3A, BAZ2B, ZNF84, SPIN3, ZNF37A, ATF2, SLC10A7, ARFIP1, CDIN1, FGFR1OP2, FAM120AOS, DCAF17, DZIP3, RTTN,
ZNF518A, GALC, PCDHA10, ZNF610, CPSF6, ZNF17, ZNF391, GTF2A1, TRIQK, RAD52, RNF217, ZNF680, RBM43, ICE2, ALG13, PUS10, INTU, ZMYM5, ZSCAN30, TRMT1L, SDCCAG8, SPATA6, ZFP62, CEP57, DDX50,
MARF1, CLN5, ZNF140, COMMD10, SPOP, EPC2, SUPT3H, SANBR, ZNF214, SKIC3, TCEANC, ZNF585A, LRRK2, SNAPC3, ZC3H7A, KLF8, SPATA7, ZNF627, ZNF25, GOLGA8N, CEP97, MPDZ, ZMYM4, AGO3, CEP78,
R3HDM2, INPP5B, EBF3, CCDC171, ZNF665, ANKAR, TRPC1, TNRC6C, ZDHHC17, SLC25A30, GALNT11, VPS13C, RASA1, PCM1, KIAA0753, PON2, BBS9, ATF7IP, TBC1D19, LMBRD1, ZNF347, NPHP1, RIC8B, RSF1, HDX,
LRIG3, LRP11, FAM227B, VPS36, INTS2, USP28, CTPS2, TYW3, C11orf58, ZSCAN26, CASP8AP2, SASS6, UHRF2, LRRC34, PPP1R21, HP1BP3, TRDMT1, KLHL23, ARMCX1, ZMYM6, AGBL3, ARL6, ZBTB25, EPM2AIP1, FAM161A,
FIG4, GPBP1, PURA, ZNF568, EPC1, ZNF519, RCN2, CCDC148, NSUN3, PHF3, WDR48, CHM, CNTRL, CNNM3, ATF7, OMA1, BBIP1, ZNF138, USP33, CCDC90B, UACA, RUNX1T1, FER, ZC3H6, MBNL2,
GATAD1, IPO8, TRMT13, TFCP2, SPEF2, METTL25, POC1B, CZIB, TCTN1, CTDSPL2, SPIN1, ETFBKMT, OTUD6B, ZFP2, RUFY2, SKP2, ZFAND1, TUBE1, PHKB, FNDC3A, EXTL2, PTBP2, CETN3, UBE3D, MINDY3,
CHTOP, TIAL1, CPAP, BBS4, DGKE, BLTP1, FBXL4, WDR17, ZNF558, MIPOL1, ELP2, ZMYM1, HAUS6, TLR5, ZC3H12B, PABPC5, TRIM23, MBTD1, BBS7, GPALPP1, SCAI, FURIN, MAPKAPK2, CEP126, GAB1,
ZNF354C, ABHD10, NAB1, FOXP1, NAPEPLD, ZZZ3, CCDC152, CGGBP1, ZFP14, CIBAR1, KCNMB3, ORC4, HLTF, PAAF1, PPP3CB, NUMB, STX16, VWA8, RHOT1, IKZF5, TTC28, EIF2AK2, PCDHGA7, RASA2, ZNF33B,
TDRD6, CHIC1, ARMC2, MNS1, CDKN1B, PNISR, TMEM50B, POGZ, POLK, FAM228B, RCBTB2, ZNF844, IFT20, RPAP2, EXOC1, FANCL, MCMDC2, TK2, TASOR, CPLANE1, CFAP418, ENTPD1, SWT1, SAXO6, LRCH3,
XPO1, RSBN1L, ZNF75D, FAM13A, PHF14, HIKESHI, FPGT, NHLRC2, PCNP, UBE3A, BET1, SOS1, KLHL42, LCA5, ZNF678, CEP290, INPP4A, TMEM218, RFX3, ABCA10, ZNF781, SLC38A6, ALG10B, FAM161B, SUPT20H,
CBR4, TTC14, TMPO, GCFC2, ZNF644, ZNF638, PPP1R12A, PYGO1, CYSLTR1, KLHDC1, ZRANB2, AADAT, RRAGB, PIBF1, VPS45, WASHC4, CBFA2T2, TTC21B, LRRCC1, UFSP2, INTS8, ZNF532, IFT81, DCBLD2, ITFG2,
TSTD3P, NSL1, CEP112, MTBP, IRAK1BP1, METTL15, PIGK, USP48, ATM, ANKRD46, MAP7D3, ZBTB26, PTPDC1, ZNF559, TAMM41, RIMKLB, TMOD2, CCDC112, FUBP1, CEP68, CHD9, CREB1, HNRNPH3, SSBP2
